Organism: Homo sapiens
Source: KEA3, STRING library (part 1 of 2)
Content: functional partners from STRING

Associated proteins (5210):
A1BG A1BG-AS1 A2M AARS1 ABCA1 ABCB1 ABCB11 ABCB4 ABCB5 ABCC1 ABCC2 ABCC3 ABCC4 ABCC5 ABCC6 ABCC8 ABCC9 ABCD1 ABCD2 ABCG1 ABCG2 ABI1 ABI2 ABL1 ABL2
ABR ABTB1 ACACA ACADM ACAN ACAP1 ACAP2 ACAP3 ACAT1 ACAT2 ACE ACE2 ACHE ACKR2 ACKR3 ACKR4 ACKR5 ACLY ACO1 ACOD1 ACP1 ACP5 ACSBG1 ACSL3 ACSL4
ACTA1 ACTA2 ACTB ACTC1 ACTG1 ACTG2 ACTL6A ACTL6B ACTN1 ACTN2 ACTN3 ACTN4 ACTR1B ACTR2 ACTR3 ACTR3B ACTR3C ACVR1 ACVR1B ACVR1C ACVR2A ACVR2B ACVRL1 ADA ADAM10
ADAM12 ADAM15 ADAM17 ADAM22 ADAM9 ADAMTS1 ADAMTS3 ADAMTS4 ADAMTS5 ADAMTS6 ADAMTS7 ADAP1 ADAP2 ADAR ADAT1 ADCY1 ADCY10 ADCY2 ADCY3 ADCY4 ADCY5 ADCY6 ADCY7 ADCY8 ADCY9
ADCYAP1 ADGB ADGRE1 ADGRL3 ADGRV1 ADIPOQ ADIPOR1 ADIPOR2 ADK ADM ADM2 ADORA1 ADORA2A ADORA2B ADORA3 ADRA1A ADRA1B ADRA1D ADRA2A ADRA2B ADRA2C ADRB1 ADRB2 ADRB3 AEBP2
AFDN AFF1 AFF4 AFG2A AFG2B AFP AGA AGAP1 AGAP10P AGAP14P AGAP2 AGAP3 AGAP4 AGAP5 AGAP6 AGER AGFG1 AGFG2 AGGF1 AGK AGO1 AGO2 AGRN AGRP AGT
AGTR1 AGTR2 AGTRAP AHI1 AHNAK AHR AHSA1 AHSG AICDA AIF1 AIFM1 AIM2 AIMP1 AJAP1 AJUBA AK2 AKAP1 AKAP11 AKAP12 AKAP13 AKAP3 AKAP5 AKAP6 AKAP9 AKR1B1
AKR1B10 AKR1C1 AKR1C3 AKT1 AKT1S1 AKT2 AKT3 AKTIP ALAS1 ALAS2 ALB ALCAM ALDH18A1 ALDH1A1 ALDH1A2 ALDH2 ALDH3A1 ALDH7A1 ALDOA ALDOB ALDOC ALK ALOX12 ALOX15 ALOX5
ALPG ALPI ALPK1 ALPL ALPP AMBP AMBRA1 AMD1 AMELX AMH AMHR2 AMOT AMPH AMY2A AMY2B ANG ANGPT1 ANGPT2 ANGPTL1 ANGPTL2 ANGPTL4 ANK1 ANK2 ANK3 ANKAR
ANKDD1A ANKDD1B ANKEF1 ANKFY1 ANKHD1 ANKK1 ANKLE1 ANKMY2 ANKRA2 ANKRD1 ANKRD10 ANKRD16 ANKRD17 ANKRD18A ANKRD18B ANKRD2 ANKRD20A1 ANKRD20A2P ANKRD20A3P ANKRD20A4P ANKRD22 ANKRD23 ANKRD24 ANKRD26 ANKRD27
ANKRD28 ANKRD29 ANKRD30A ANKRD30B ANKRD30BL ANKRD35 ANKRD36 ANKRD36B ANKRD36C ANKRD37 ANKRD39 ANKRD42 ANKRD44 ANKRD45 ANKRD46 ANKRD49 ANKRD50 ANKRD52 ANKRD53 ANKRD54 ANKRD55 ANKRD6 ANKRD60 ANKRD61 ANKRD62
ANKRD63 ANKRD65 ANKRD66 ANKRD7 ANKRD9 ANKS1A ANKS1B ANKS3 ANKS4B ANKS6 ANO1 ANOS1 ANP32A ANPEP ANTXR1 ANTXR2 ANXA1 ANXA10 ANXA11 ANXA13 ANXA2 ANXA3 ANXA4 ANXA5 ANXA6
ANXA7 ANXA8 ANXA8L1 ANXA9 AP2S1 AP3B1 AP3M1 AP3M2 AP5B1 APAF1 APBB1 APBB1IP APC APCS APEH APEX1 APLN APLNR APLP2 APOA1 APOB APOBEC3G APOC1 APOC2 APOE
APP APPL1 APPL2 APRT AQP1 AQP10 AQP2 AQP3 AQP4 AQP5 AQP7 AQP8 AQP9 AR ARAF ARAP1 ARAP2 ARAP3 ARC AREG AREL1 ARF1 ARF3 ARF4 ARF5
ARF6 ARFGAP1 ARFGAP2 ARFGAP3 ARG1 ARG2 ARHGAP1 ARHGAP12 ARHGAP15 ARHGAP17 ARHGAP19 ARHGAP27 ARHGAP29 ARHGAP31 ARHGAP35 ARHGAP45 ARHGAP9 ARHGDIA ARHGDIB ARHGEF1 ARHGEF11 ARHGEF12 ARHGEF16 ARHGEF2 ARHGEF28
ARHGEF3 ARHGEF4 ARHGEF6 ARHGEF7 ARID1A ARID1B ARID2 ARID3A ARID4A ARID4B ARID5A ARIH1 ARL1 ARL10 ARL11 ARL13B ARL14 ARL15 ARL16 ARL17A ARL17B ARL3 ARL4A ARL4C ARL4D
ARL5A ARL5B ARL5C ARL6 ARL8A ARL8B ARL9 ARNT ARPC1A ARPC1B ARPC3 ARPC4 ARPC5 ARPC5L ARR3 ARRB1 ARRB2 ARSH ARTN ASAP1 ASAP2 ASAP3 ASB1 ASB10 ASB11
ASB12 ASB13 ASB14 ASB15 ASB16 ASB18 ASB2 ASB3 ASB4 ASB5 ASB6 ASB7 ASB8 ASB9 ASCC1 ASCL1 ASH2L ASIC3 ASIP ASL ASNS ASPHD1 ASPM ASPSCR1 ASZ1
ATAD1 ATAD2B ATF1 ATF2 ATF3 ATF4 ATF5 ATF6 ATF6B ATF7 ATG12 ATG13 ATG16L1 ATG3 ATG4B ATG4C ATG5 ATG7 ATIC ATM ATN1 ATOH1 ATP11A ATP12A ATP13A2
ATP1A1 ATP1A2 ATP1A3 ATP1A4 ATP1B1 ATP1B2 ATP1B3 ATP1B4 ATP2A1 ATP2A2 ATP2A3 ATP2B1 ATP2B2 ATP2B3 ATP2B4 ATP2C1 ATP2C2 ATP4A ATP5F1A ATP5F1B ATP5F1D ATP5PB ATP6AP2 ATP6V0D1 ATP6V0D2
ATP6V1A ATP7A ATR ATRX ATXN1 ATXN2 ATXN7 AUH AURKA AURKB AURKC AUTS2 AVP AVPR2 AXIN1 AXIN2 AXL B2M B4GALNT1 B9D1 BACE1 BACH1 BAD BAG1 BAG3
BAG6 BAIAP2 BAK1 BANF1 BARD1 BATF BATF2 BATF3 BAX BAZ2B BBC3 BBS1 BBS10 BBS2 BBS4 BCAM BCAR1 BCAT2 BCHE BCKDHA BCKDK BCL10 BCL11A BCL11B BCL2
BCL2A1 BCL2L1 BCL2L10 BCL2L11 BCL2L2 BCL3 BCL6 BCL6B BCR BDKRB1 BDKRB2 BDNF BECN1 BEST1 BEX3 BGLAP BGN BHLHE22 BHLHE41 BICC1 BICRA BIK BIN1 BIN2 BIN3
BIRC2 BIRC3 BIRC5 BIRC6 BIRC7 BLK BLNK BLVRA BLVRB BMAL1 BMERB1 BMF BMI1 BMP1 BMP15 BMP2 BMP3 BMP4 BMP5 BMP6 BMP7 BMPER BMPR1A BMPR1B BMPR2
BMX BNIP3 BNIP3L BOLA2 BOLA2B BOLL BPNT2 BPTF BRAF BRCA1 BRCA2 BRD1 BRD2 BRD3 BRD4 BRD8 BRDT BRK1 BRPF1 BRSK1 BRSK2 BSG BTC BTF3 BTG2
BTG3 BTK BTRC BUB1 BUB1B-PAK6 BYSL C1QBP C1QTNF3 C1QTNF6 C3 C3AR1 C4A C4B C5 C5AR1 C5AR2 C8B CA1 CA2 CA4 CA7 CA9 CAB39 CABIN1 CABS1
CACNA1A CACNA1B CACNA1C CACNA1D CACNG2 CACYBP CADM1 CADPS2 CALB1 CALB2 CALCA CALCOCO2 CALCR CALCRL CALD1 CALHM1 CALHM2 CALM1 CALM2 CALM3 CALR CALU CAMK1 CAMK1D CAMK1G
CAMK2A CAMK2B CAMK2D CAMK2G CAMK4 CAMKK1 CAMKK2 CAMKV CAMP CAMSAP1 CAMSAP2 CANX CAP1 CAP2 CAPN1 CAPN10 CAPN11 CAPN12 CAPN13 CAPN14 CAPN15 CAPN2 CAPN3 CAPN5 CAPN6
CAPN7 CAPN8 CAPN9 CAPNS1 CAPRIN1 CAPS CAPS2 CAPSL CAPZB CARD11 CARD16 CARD17P CARD18 CARD8 CARD9 CARM1 CASK CASKIN1 CASKIN2 CASP1 CASP10 CASP14 CASP16P CASP2 CASP3
CASP4 CASP5 CASP6 CASP7 CASP8 CASP8AP2 CASP9 CASQ2 CASR CAST CAT CAV1 CAV2 CAV3 CAVIN1 CBFB CBL CBX1 CBX5 CCDC120 CCDC122 CCDC124 CCDC144A CCDC6 CCDC85A
CCDC85B CCDC85C CCK CCKBR CCL1 CCL11 CCL13 CCL17 CCL18 CCL19 CCL2 CCL20 CCL21 CCL22 CCL24 CCL26 CCL27 CCL3 CCL3L3 CCL4 CCL4L1 CCL5 CCL7 CCL8 CCN1
CCN2 CCN3 CCN4 CCN5 CCNA1 CCNA2 CCNB1 CCNB2 CCNC CCND1 CCND2 CCND3 CCNE1 CCNE2 CCNF CCNG1 CCNG2 CCNH CCNI CCNT1 CCNT2 CCR1 CCR10 CCR2 CCR3
CCR4 CCR5 CCR6 CCR7 CCR9 CCRL2 CCS CCT2 CCT3 CCT4 CCT5 CCT6A CCT6B CCT7 CCT8 CD14 CD151 CD163 CD19 CD1A CD1B CD1C CD1D CD1E CD2
CD200 CD207 CD209 CD22 CD24 CD244 CD247 CD27 CD274 CD276 CD28 CD2AP CD33 CD34 CD36 CD38 CD3D CD3E CD3G CD4 CD40 CD40LG CD44 CD46 CD47
CD48 CD5 CD55 CD58 CD59 CD6 CD63 CD68 CD69 CD74 CD79A CD79B CD80 CD81 CD82 CD83 CD84 CD86 CD8A CD9 CDA CDC14A CDC14B CDC20 CDC20B
CDC25A CDC25B CDC25C CDC27 CDC34 CDC37 CDC37L1 CDC42 CDC42BPA CDC42BPB CDC42BPG CDC45 CDC5L CDC6 CDC7 CDCP1 CDH1 CDH11 CDH13 CDH17 CDH2 CDH5 CDIPT CDK1 CDK12
CDK13 CDK14 CDK15 CDK16 CDK17 CDK18 CDK2 CDK20 CDK3 CDK4 CDK5 CDK6 CDK7 CDK9 CDKN1A CDKN1B CDKN1C CDKN2A CDKN2B CDKN2C CDKN2D CDKN3 CDX2 CDYL CDYL2
CEACAM1 CEACAM5 CEBPA CEBPB CEBPD CEBPG CEL CELF1 CENPE CERK CERS2 CERS4 CERS5 CERS6 CFAP52 CFAP97 CFL1 CFLAR CFTR CGA CHAT CHD1 CHD4 CHD7 CHEK1
CHEK2 CHGA CHGB CHI3L1 CHKA CHKB CHL1 CHN1 CHN2 CHP1 CHP2 CHRD CHRM1 CHRM3 CHRNA4 CHRNA7 CHRNB1 CHRNE CHSY1 CHUK CIART CIB1 CIB4 CIC CIITA
CILK1 CIP2A CIRBP CISH CIT CKM CKS1B CLCN1 CLCN3 CLCN6 CLDN1 CLDN11 CLDN2 CLDN3 CLDN4 CLDN5 CLDN7 CLEC10A CLEC3B CLEC4M CLEC7A CLHC1 CLIC1 CLIC4 CLIP1
CLK1 CLK2 CLK3 CLK4 CLOCK CLSTN2 CLTA CLTC CLTCL1 CLU CMA1 CMKLR1 CMKLR2 CNBD2 CNBP CNKSR1 CNKSR2 CNN1 CNN2 CNN3 CNOT1 CNOT2 CNOT4 CNOT6 CNOT6L
CNPPD1 CNR1 CNR2 CNTF CNTFR CNTRL COG2 COL10A1 COL18A1 COL1A1 COL1A2 COL2A1 COL3A1 COL4A1 COL4A2 COL4A4 COL4A5 COL4A6 COL5A1 COL6A1 COMT COPB1 COPG1 COPG2 COPS5
CORO1A CORT COX4I1 COX4I2 COX5A COX5B COX8A CPA1 CPB1 CPLANE2 CPLX4 CPT1A CPT1B CPT2 CR2 CRADD CRB1 CRB2 CREB1 CREB3 CREB3L1 CREB3L2 CREB3L3 CREB3L4 CREB5
CREBBP CREM CRH CRHR1 CRHR2 CRIPTO CRK CRKL CRLF2 CRMP1 CRP CRTAP CRTC1 CRY1 CRY2 CRYAA CRYAB CRYBA1 CRYZ CRYZL1 CS CSE1L CSF1 CSF1R CSF2
CSF2RA CSF3 CSF3R CSH2 CSHL1 CSK CSNK1A1 CSNK1A1L CSNK1D CSNK1E CSNK1G1 CSNK1G2 CSNK1G3 CSNK2A1 CSNK2A2 CSNK2A3 CSNK2B CSPG4 CST8 CSTF1 CSTF2 CSTF2T CTBP1 CTCF CTF1
CTH CTLA4 CTNNB1 CTNND1 CTRL CTSA CTSB CTSC CTSD CTSG CTSK CTSL CTTN CTTNBP2 CUEDC2 CUL1 CUL2 CUL3 CUL5 CUX1 CUX2 CWC22 CX3CL1 CX3CR1 CXCL1
CXCL10 CXCL11 CXCL12 CXCL13 CXCL16 CXCL2 CXCL3 CXCL5 CXCL8 CXCL9 CXCR1 CXCR2 CXCR3 CXCR4 CXCR5 CYB5A CYB5B CYB5D1 CYB5R1 CYB5R2 CYB5R3 CYB5R4 CYB5R5 CYBA CYBB
CYCS CYFIP1 CYFIP2 CYLD CYP11A1 CYP11B2 CYP17A1 CYP19A1 CYP1A1 CYP1A2 CYP1B1 CYP24A1 CYP27A1 CYP27B1 CYP2A13 CYP2A6 CYP2A7 CYP2B6 CYP2E1 CYP2J2 CYP3A4 CYP51A1 CYP7A1 CYP8B1 CYSLTR1
CYSLTR2 CYTH1 CYTH2 CYTH3 CYTH4 DAAM1 DAAM2 DAB2 DAB2IP DACT1 DAD1 DAG1 DAP DAP3 DAPK1 DAPK2 DAPK3 DAXX DAZL DBH DCAF11 DCC DCLK1 DCLK2 DCLK3
DCN DCP1A DCSTAMP DCT DCTN1 DCUN1D1 DCX DDAH2 DDB1 DDC DDIT3 DDIT4 DDR1 DDT DDX3X DDX41 DDX53 DDX55 DDX6 DDX60 DDX60L DECR1 DEFA1 DEFA1B DEFA5
DEFB1 DEFB103A DEFB103B DEFB4A DEFB4B DEPTOR DERL1 DES DFFA DFFB DGAT1 DGCR8 DGKA DGKB DGKE DGKQ DGKZ DHFR DHH DHPS DHX15 DHX8 DIABLO DIAPH1 DIAPH2
DICER1 DIO2 DIRAS1 DIRAS2 DIRAS3 DIS3 DIS3L DIS3L2 DISC1 DKK1 DKK3 DLG1 DLG2 DLG3 DLG4 DLGAP1 DLK1 DLL1 DLL4 DLX3 DLX5 DMAP1 DMBT1 DMC1 DMD
DMP1 DMPK DMTF1 DNAJA1 DNAJA3 DNAJB1 DNAJB2 DNAJB7 DNAJC10 DNAJC27 DNAJC3 DNAJC6 DNAJC7 DNASE1 DNM1 DNM1L DNM2 DNMT1 DNMT3A DNMT3B DNTT DOC2A DOCK1 DOCK2 DOCK5
DOCK9 DOK1 DOK2 DOK3 DOK4 DOK5 DOLPP1 DPP4 DPYSL2 DPYSL3 DRC11 DRC11L DRD1 DRD2 DRD3 DRD4 DRD5 DROSHA DSCAM DSG1 DSG2 DSP DSPP DST DSTN
DSTYK DTNA DUOX1 DUOX2 DUSP1 DUSP10 DUSP12 DUSP13B DUSP14 DUSP15 DUSP16 DUSP18 DUSP19 DUSP2 DUSP21 DUSP22 DUSP23 DUSP26 DUSP28 DUSP29 DUSP3 DUSP4 DUSP5 DUSP6 DUSP7
DUSP8 DUSP9 DUT DVL1 DVL2 DVL3 DYNC1H1 DYNC1I2 DYNC1LI1 DYNC1LI2 DYNLL1 DYNLL2 DYRK1A DYRK1B DYRK2 DYRK3 DYRK4 E2F1 E2F2 E2F3 E2F4 E2F5 E2F6 E2F7 E2F8
ECE1 ECH1 ECHDC1 ECHDC2 ECHS1 ECI1 ECI2 ECPAS EDA EDF1 EDN1 EDN3 EDNRA EDNRB EEA1 EEF1A1 EEF1A2 EEF1B2 EEF1D EEF1G EEF2 EEF2K EEPD1 EFHB EFL1
EFNA1 EFNA2 EFNA3 EFNA4 EFNA5 EFNB1 EFNB2 EFNB3 EFS EFTUD2 EGF EGFL7 EGFR EGLN1 EGR1 EGR2 EGR3 EGR4 EHBP1 EHBP1L1 EHF EHHADH EHMT2 EIF2A EIF2AK1
EIF2AK2 EIF2AK3 EIF2AK4 EIF2B3 EIF2S1 EIF2S3 EIF3A EIF4A1 EIF4A2 EIF4B EIF4E EIF4EBP1 EIF4EBP2 EIF4G1 EIF4G2 EIF4H EIF5B ELANE ELAVL1 ELAVL3 ELF5 ELK1 ELK3 ELK4 ELN
ELOB ELP1 ELSPBP1 EMD EML4 EN1 ENDOG ENG ENO1 ENO2 ENPEP ENPP1 ENPP2 ENTPD1 ENTPD2 ENY2 EOMES EP300 EP400 EPAS1 EPB41 EPC2 EPCAM EPGN EPHA1
EPHA10 EPHA2 EPHA3 EPHA4 EPHA5 EPHA6 EPHA7 EPHA8 EPHB1 EPHB2 EPHB3 EPHB4 EPHB6 EPHX1 EPHX2 EPM2A EPO EPOR EPRS1 EPS15 EPS15L1 EPS8 EPS8L1 EPS8L2 EPX
ERAS ERBB2 ERBB3 ERBB4 ERBIN ERCC1 ERCC4 EREG ERF ERG ERLEC1 ERN1 ERN2 ERRFI1 ERVW-1 ESAM ESPL1 ESPN ESPNL ESR1 ESR2 ESRP1 ESRRA ESRRB ESRRG
ESS2 ESX1 ETS1 ETS2 ETV1 ETV2 ETV3 ETV3L ETV4 ETV5 ETV6 EVL EVPL EWSR1 EXO1 EXOC2 EXOC5 EXOC7 EXT1 EYA1 EYA4 EZH2 EZR F10 F11R
F13A1 F2 F2R F2RL1 F3 F7 FA2H FAAH FABP2 FABP4 FABP7 FADD FAM114A2 FAM131B FANCM FANK1 FARSA FARSB FAS FASLG FASN FAT1 FAU FBL FBLIM1
FBLN1 FBLN5 FBN1 FBN2 FBXL2 FBXL20 FBXO2 FBXO32 FBXO42 FBXW11 FBXW2 FBXW7 FCER1G FCGR1A FCGR1BP FCGR2A FCGR2B FCGRT FCHO1 FCHO2 FDFT1 FEM1A FEM1B FEM1C FEN1
FER FERMT2 FES FEV FFAR1 FFAR2 FFAR3 FFAR4 FGA FGB FGD1 FGF1 FGF10 FGF11 FGF12 FGF13 FGF14 FGF16 FGF17 FGF18 FGF19 FGF2 FGF20 FGF21 FGF22
FGF23 FGF3 FGF4 FGF5 FGF6 FGF7 FGF8 FGF9 FGFR1 FGFR2 FGFR3 FGFR4 FGFRL1 FGG FGR FHDC1 FHL1 FHL2 FHL3 FHL5 FIG4 FIGN FIGNL1 FIMP1 FIP1L1
FIS1 FIZ1 FKBP10 FKBP1A FKBP1B FKBP1C FKBP2 FKBP4 FKBP5 FKBP6 FKBP7 FKBP8 FLG FLI1 FLII FLNA FLNB FLOT1 FLOT2 FLT1 FLT3 FLT3LG FLT4 FMN1 FMN2
FMNL1 FMR1 FN1 FNDC1 FNDC3A FNDC5 FNTB FOS FOSB FOSL1 FOSL2 FOXA1 FOXA2 FOXB1 FOXC1 FOXC2 FOXD3 FOXG1 FOXK1 FOXL2 FOXM1 FOXO1 FOXO3 FOXO4 FOXO6
FOXP2 FOXP3 FPR1 FPR2 FPR3 FRAT1 FRAT2 FRK FRMD4A FRMD4B FRMPD2 FRS2 FRZB FSCN1 FSHB FSHR FST FSTL1 FTH1 FURIN FUS FUT1 FUT4 FXR1 FXR2
FXYD1 FXYD2 FXYD5 FYB1 FYN FZD1 FZD2 FZD3 FZD4 FZD6 FZD7 FZD8 FZD9 FZR1 G3BP1 G3BP2 G6PC1 G6PD GAA GAB1 GAB2 GABARAP GABARAPL1 GABARAPL2 GABBR1
GABBR2 GABPA GABPB1 GABPB2 GABRR3 GAD1 GAD2 GADD45A GADD45B GAK GAL GALC GALE GALK1 GALR1 GAP43 GAPDH GAPDHS GAPVD1 GARNL3 GARS1 GART GAS2L3 GAS6 GAS7
GAST GATA1 GATA2 GATA3 GATA4 GATA5 GATA6 GBA1 GBA2 GCAT GCC2 GCG GCGR GCK GCLC GCLM GCN1 GCSH GDF15 GDF2 GDF5 GDF6 GDF9 GDI1 GDI2
GDNF GDPD3 GEM GFAP GFI1 GFI1B GFM1 GFPT1 GFPT2 GFRA1 GGA3 GGN GGT1 GGT2P GGTLC3 GH1 GH2 GHR GHRH GHRL GHSR GIGYF2 GINS2 GIP GIPC1
GIT1 GIT2 GJA1 GJA4 GJA5 GJB1 GJD2 GKN2 GLI1 GLI2 GLI3 GLI4 GLIS2 GLO1 GLP1R GLP2R GLRX GLRX3 GLRX5 GLS GLS2 GLUL GMFB GMIP GNA11
GNA12 GNA13 GNA14 GNA15 GNAI1 GNAI2 GNAI3 GNAL GNAO1 GNAQ GNAS GNAT1 GNAT2 GNAT3 GNAZ GNB1 GNB2 GNB3 GNB4 GNB5 GNG10 GNG11 GNG12 GNG13 GNG2
GNG3 GNG4 GNG5 GNG7 GNG8 GNGT1 GNGT2 GNRH1 GNRH2 GNRHR GOLGA2 GOLGA4 GOLPH3 GORASP1 GOT2 GP6 GPBAR1 GPC1 GPC3 GPC4 GPD1 GPD1L GPER1 GPI GPN2
GPR12 GPR17 GPR18 GPR3 GPR35 GPR39 GPR55 GPR83 GPR87 GPRC6A GPRIN2 GPS2 GPT GPX1 GPX2 GPX3 GPX4 GPX5 GPX6 GPX7 GPX8 GRAP GRAP2 GRB10 GRB14
GRB2 GRB7 GREM1 GRHL1 GRHL2 GRIA1 GRIA2 GRIA3 GRIA4 GRID2IP GRIK2 GRIN1 GRIN2A GRIN2B GRIN2C GRIN2D GRIN3A GRIN3B GRK2 GRK3 GRK4 GRK5 GRK6 GRM1 GRM2
GRM3 GRM4 GRM5 GRM6 GRM7 GRM8 GRN GRP GRPR GSK3A GSK3B GSN GSPT1 GSPT2 GSR GSTA1 GSTA2 GSTA3 GSTA4 GSTK1 GSTM1 GSTM2 GSTM3 GSTM4 GSTM5
GSTP1 GTF2A2 GTF2B GTF2H2 GTF2H2C GTF2I GTF2IRD1 GTF2IRD2 GTF2IRD2B GTF3A GTPBP4 GUCY1A1 GUCY1A2 GUCY1B1 GUCY2C GUCY2D GUCY2F GUK1 GUSB GYPC GYS1 GYS2 GZMB H1-0 H1-1
H1-5 H2AC18 H2AC20 H2AC4 H2AX H2AZ1 H2AZ2 H2BC1 H2BC21 H3-3A H3-3B H3-5 H3-7 H3C13 H3C14 H3C15 H4C1 H4C11 H4C12 H4C13 H4C14 H4C15 H4C16 H4C2 H4C3
H4C4 H4C5 H4C6 H4C8 H4C9 H6PD HAAO HACE1 HADH HADHA HADHB HAGH HAL HAMP HAND2 HAP1 HARS2 HAS2 HAVCR2 HBE1 HBEGF HBS1L HCAR2 HCCS HCK
HCLS1 HCRT HCRTR1 HCST HDAC1 HDAC10 HDAC11 HDAC2 HDAC3 HDAC4 HDAC5 HDAC6 HDAC7 HDAC8 HDAC9 HDC HDGF HDLBP HECTD1 HECTD2 HECTD3 HECW1 HECW2 HELZ2 HERC3
HERC4 HERC5 HERC6 HES5 HES6 HEY1 HEY2 HFE HGF HGFAC HGS HHEX HIBCH HIC1 HIF1A HIPK1 HIPK2 HIPK3 HIRIP3 HIVEP2 HIVEP3 HJV HK1 HK2 HLA-A
HLA-B HLA-C HLA-DMB HLA-DQA1 HLA-DQB1 HLA-DRB1 HMBS HMGA2 HMGB1 HMGCR HMGN1 HMMR HMOX1 HMOX2 HNF1A HNF1B HNF4A HNF4G HNRNPA0 HNRNPA1 HNRNPA1L2 HNRNPA2B1 HNRNPA3 HNRNPAB HNRNPC
HNRNPCL1 HNRNPCL2 HNRNPD HNRNPDL HNRNPK HNRNPL HNRNPM HNRNPR HOMER1 HOMER2 HOMER3 HOPX HOXA10 HOXB7 HP HPCAL1 HPGD HPGDS HPRT1 HPS3 HPSE HPX HRAS HRC HRH1
HRH4 HRK HS2ST1 HSD17B6 HSD3B1 HSD3B2 HSF1 HSF2 HSF4 HSF5 HSFX1 HSFX2 HSH2D HSP90AA1 HSP90AB1 HSP90B1 HSPA12B HSPA1A HSPA1B HSPA1L HSPA2 HSPA4 HSPA4L HSPA5 HSPA6
HSPA8 HSPA9 HSPB1 HSPB2 HSPB3 HSPB6 HSPB7 HSPB8 HSPD1 HSPG2 HSPH1 HTN3 HTR1A HTR1B HTR2A HTR2B HTR2C HTR3A HTR6 HTR7 HTRA2 HTT HUNK HUWE1 HYAL1
HYAL2 HYDIN IAH1 IAPP IARS1 IBSP ICAM1 ICAM2 ICAM3 ICMT ICOSLG ID1 ID2 ID3 IDE IDH1 IDH2 IDH3B IDO1 IER3 IFI44 IFI44L IFIH1 IFIT1 IFIT2
IFIT3 IFNA1 IFNA2 IFNAR1 IFNB1 IFNG IFNGR1 IFNL3 IFT43 IFT57 IFT88 IGBP1 IGDCC3 IGDCC4 IGF1 IGF1R IGF2 IGF2BP1 IGF2BP3 IGF2R IGFALS IGFBP1 IGFBP2 IGFBP3 IGFBP4
IGFBP5 IGFBP6 IGFBP7 IGHV4-38-2 IHH IKBKB IKBKE IKBKG IKZF1 IKZF3 IKZF5 IL10 IL10RA IL10RB IL11 IL11RA IL12RB1 IL12RB2 IL13 IL15 IL16 IL17A IL17B IL17F IL17RA
IL17RB IL17RC IL17RD IL18 IL18BP IL18R1 IL19 IL1A IL1B IL1R1 IL1R2 IL1RAP IL1RN IL2 IL20RA IL20RB IL21 IL22 IL22RA1 IL23A IL23R IL24 IL27 IL27RA IL2RA
IL2RB IL2RG IL3 IL31 IL31RA IL32 IL33 IL33R IL34 IL36A IL36B IL36G IL36R IL36RN IL37 IL38 IL3RA IL4 IL4I1 IL4R IL5 IL6 IL6R IL6ST IL7
IL7R IL9 ILF2 ILF3 ILK ILKAP ILRUN IMMT INA INAVA INF2 ING3 INHA INHBA INHBB INO80E INPP1 INPP5B INPP5D INPPL1 INS INS-IGF2 INSL5 INSR INSRR
INVS IP6K1 IP6K2 IP6K3 IPMK IPO7 IPO8 IQGAP1 IQGAP2 IQGAP3 IQSEC1 IRAK1 IRAK2 IRAK3 IRAK4 IRF1 IRF3 IRF4 IRF6 IRF7 IRF8 IRF9 IRS1 IRS2 IRS4
IRX6 ISCU ISG15 ISL1 ISYNA1 ITCH ITFG1 ITGA2 ITGA2B ITGA3 ITGA4 ITGA5 ITGA6 ITGA9 ITGAE ITGAL ITGAM ITGAV ITGAX ITGB1 ITGB1BP2 ITGB2 ITGB3 ITGB4 ITGB5
ITGB6 ITGB7 ITGB8 ITIH4 ITK ITLN1 ITPA ITPKA ITPKB ITPKC ITPR1 ITPR2 ITPR3 ITSN1 ITSN2 IVD IVL JAG1 JAG2 JAK1 JAK2 JAK3 JAM3 JARID2 JDP2
JMJD6 JPH3 JUN JUNB JUND KALRN KANK1 KANK2 KANK3 KANK4 KARS1 KAT2A KAT2B KAT5 KAT6A KAT8 KATNA1 KCNA1 KCNA3 KCNA5 KCNAB1 KCNAB2 KCNB1 KCND2 KCNH2
KCNIP2 KCNJ11 KCNK2 KCNMA1 KCNN1 KCNN2 KCNN3 KCNN4 KCTD13 KDM1A KDM1B KDM2A KDM4A KDM5A KDM5B KDM6A KDM6B KDM7A KDR KEAP1 KHDRBS1 KHDRBS2 KIAA1549 KIDINS220 KIF11
KIF16B KIF18A KIF18B KIF19 KIF22 KIF26A KIF2C KIF3A KIF3B KIF5A KIF5B KIF5C KIFAP3 KIFC2 KIR2DL1 KIR2DL3 KIRREL2 KISS1 KISS1R KIT KITLG KL KLB KLC1 KLC2
KLC4 KLF1 KLF10 KLF11 KLF13 KLF14 KLF15 KLF16 KLF17 KLF2 KLF3 KLF4 KLF5 KLF6 KLF7 KLF8 KLF9 KLHDC1 KLHDC10 KLHDC2 KLHDC9 KLHL24 KLHL27 KLHL29 KLK1
KLK11 KLK14 KLK3 KLK4 KLKB1 KLRD1 KLRK1 KMT2A KMT5B KNG1 KPNB1 KRAS KREMEN1 KREMEN2 KRT1 KRT10 KRT14 KRT18 KRT19 KRT20 KRT37 KRT4 KRT5 KRT7 KRT71
KRT8 KSR1 KSR2 L1CAM L3MBTL3 LACC1 LAMA2 LAMP1 LAMP2 LAMP3 LAMTOR1 LAMTOR2 LAMTOR3 LANCL1 LANCL2 LARGE1 LARS1 LAT LAT2 LBR LCAT LCK LCN2 LCP1 LCP2
LDB3 LDHA LDHAL6A LDHAL6B LDHB LDLR LEF1 LEFTY1 LEMD3 LEO1 LEP LEPR LGALS1 LGALS2 LGALS3 LGALS4 LGALS9 LGI1 LGR5 LHB LHCGR LIF LIFR LIG3 LIG4
LILRA2 LIM2 LIMA1 LIMCH1 LIMD1 LIMK1 LIMK2 LIMS1 LIMS2 LIMS3 LIMS4 LIN28A LIPE LMAN1 LMCD1 LMLN LMNA LMNB1 LMNB2 LMNTD1 LMNTD2 LMO2 LMO7 LMOD1 LMTK2

Kinase: MAPK3 (mitogen-activated protein kinase 3)
